cellular response to interleukin-3 (GO:0036016)
Homo sapiens, miEAA, GO Annotations indirect mature

microRNAs (128):
hsa-miR-4793-3p hsa-miR-4433b-3p hsa-let-7a-2-3p hsa-miR-29a-5p hsa-miR-374b-5p hsa-miR-124-3p hsa-let-7c-3p hsa-miR-766-3p hsa-miR-3159 hsa-miR-5692c hsa-miR-99b-3p hsa-miR-409-3p hsa-miR-15a-5p hsa-miR-190a-3p hsa-miR-5697 hsa-miR-26b-5p hsa-miR-877-3p hsa-miR-942-5p hsa-miR-4789-5p hsa-miR-211-5p hsa-miR-346 hsa-miR-199a-5p hsa-let-7c-5p hsa-miR-92a-3p hsa-miR-5584-3p
hsa-miR-374a-5p hsa-miR-6849-3p hsa-miR-92b-3p hsa-miR-3606-3p hsa-miR-8485 hsa-miR-1185-2-3p hsa-miR-493-5p hsa-let-7f-2-3p hsa-miR-6512-3p hsa-miR-769-5p hsa-miR-4755-5p hsa-miR-192-5p hsa-miR-513a-3p hsa-miR-98-3p hsa-miR-5683 hsa-miR-383-3p hsa-miR-32-5p hsa-miR-26a-1-3p hsa-miR-5006-3p hsa-miR-410-3p hsa-miR-5011-5p hsa-miR-576-3p hsa-miR-16-5p hsa-miR-204-5p hsa-miR-616-5p
hsa-miR-3613-5p hsa-miR-129-5p hsa-miR-25-3p hsa-miR-23a-3p hsa-miR-203a-3p hsa-miR-1289 hsa-miR-27a-3p hsa-miR-501-5p hsa-miR-5691 hsa-miR-6805-3p hsa-miR-452-3p hsa-miR-6875-3p hsa-miR-6868-3p hsa-miR-8064 hsa-miR-33a-3p hsa-miR-335-5p hsa-miR-1236-3p hsa-miR-6720-5p hsa-miR-3940-3p hsa-miR-380-5p hsa-miR-30b-5p hsa-miR-4668-3p hsa-miR-3065-3p hsa-miR-4778-3p hsa-miR-96-5p
hsa-miR-1910-5p hsa-miR-1248 hsa-miR-623 hsa-miR-367-3p hsa-miR-6832-3p hsa-miR-129-1-3p hsa-miR-508-5p hsa-miR-563 hsa-miR-215-5p hsa-miR-513c-3p hsa-miR-9-5p hsa-miR-500a-3p hsa-miR-149-5p hsa-miR-744-5p hsa-miR-6885-3p hsa-miR-183-5p hsa-let-7b-3p hsa-miR-4327 hsa-miR-1185-1-3p hsa-miR-15b-5p hsa-miR-767-5p hsa-miR-6823-5p hsa-miR-7703 hsa-miR-182-5p hsa-miR-1297
hsa-miR-425-5p hsa-miR-195-5p hsa-miR-155-5p hsa-miR-377-3p hsa-miR-1277-5p hsa-miR-1246 hsa-miR-4465 hsa-miR-6826-3p hsa-miR-363-3p hsa-miR-1237-3p hsa-let-7f-1-3p hsa-miR-553 hsa-miR-409-5p hsa-miR-369-3p hsa-miR-548c-3p hsa-miR-6787-3p hsa-miR-29a-3p hsa-let-7b-5p hsa-miR-26a-5p hsa-miR-29b-3p hsa-let-7g-3p hsa-miR-6083 hsa-miR-4643 hsa-miR-5692b hsa-miR-224-5p
hsa-miR-6165 hsa-let-7a-3p hsa-miR-296-3p
